# METOPIMAZINE

Organism: Homo sapiens
Source: Probes & Drugs

Targets (7):
- ADRA1A (adrenoceptor alpha 1A): biochemical pActivity 8.6
- ADRA2C (adrenoceptor alpha 2C): biochemical pActivity 6.8
- DRD1 (dopamine receptor D1): biochemical pActivity 8.72
- DRD2 (dopamine receptor D2): biochemical pActivity 10.15
- DRD3 (dopamine receptor D3): biochemical pActivity 9.21
- HRH1 (histamine receptor H1): biochemical pActivity 8.08
- HTR2A (5-hydroxytryptamine receptor 2A): biochemical pActivity 8.82
